Organism: Caenorhabditis elegans
Source: WormEnrichr library GO Biological Process 2018
Set type: genes annotated to a Gene Ontology biological process

Genes (13):
mes-2 mes-6 R05G6.5 set-16 mes-3 wdr-5.1 dpy-30 ash-2 set-2 mes-4 met-1 met-2 set-30

Gene list: histone lysine methylation (GO:0034968)
